Relations of Homo sapiens SNORD43 in curated interaction databases, through Pathway Commons

SNORD43 interacts with HNRNPH1 (BioGRID) [PMID 26760575].